Organism: Homo sapiens
Source: Human Phenotype Ontology gene annotations

Genes with this phenotype in their diseases (13):
- AKT1 (AKT serine/threonine kinase 1): Proteus syndrome (ORPHA:744, occasional)
- AR (androgen receptor): Complete androgen insensitivity syndrome (ORPHA:99429, occasional)
- CDC73 (cell division cycle 73): Parathyroid carcinoma (ORPHA:143, very rare); Hyperparathyroidism-jaw tumor syndrome (ORPHA:99880, very rare)
- CDKN1B (cyclin dependent kinase inhibitor 1B): Multiple endocrine neoplasia type 4 (ORPHA:276152, occasional)
- CDKN2A (cyclin dependent kinase inhibitor 2A): Li-Fraumeni syndrome (ORPHA:524, very rare)
- CHEK2 (checkpoint kinase 2): Li-Fraumeni syndrome (ORPHA:524, very rare)
- EWSR1 (EWS RNA binding protein 1): Desmoplastic small round cell tumor (ORPHA:83469, occasional)
- MDM2 (MDM2 proto-oncogene): Li-Fraumeni syndrome (ORPHA:524, very rare)
- PDE11A (phosphodiesterase 11A): Carney complex (ORPHA:1359, frequent)
- PRKAR1A (protein kinase cAMP-dependent type I regulatory subunit alpha): Carney complex (ORPHA:1359, frequent)
- STS (steroid sulfatase): recessive X-linked ichthyosis (OMIM:308100, 2/76)
- TP53 (tumor protein p53): Li-Fraumeni syndrome (ORPHA:524, very rare)
- WT1 (WT1 transcription factor): Desmoplastic small round cell tumor (ORPHA:83469, occasional)

Further genes annotated to more specific terms (22):
CYP11B1 DHX37 DICER1 GATA4 GeneID:105259599 IGF2 KEAP1 MAP3K1 MC2R MRAP NNT NR0B1 NR5A1 RBBP7 SOX9 SRY STAR STK11 TXNRD2 VAMP7 WWOX ZFPM2

Phenotype: Testicular neoplasm
The presence of a neoplasm of the testis.
Identifier: HP:0010788
Synonyms: Testicular tumor; Testicular tumour
Parent terms: is a Abnormal testis morphology; is a Gonadal neoplasm; is a Neoplasm of the male external genitalia
Child terms with annotated genes: Testicular gonadoblastoma (11); Testicular adrenal rest tumor (8); Testicular seminoma (5); Leydig cell neoplasia (8); Sertoli cell neoplasm (5)
